Phlebitis
Homo sapiens, Harmonizome dataset CTD Gene-Disease Associations

A vein disease that is characterized by inflammation of a vein. (Human Disease Ontology, DOID_864)

Link: http://ctdbase.org/detail.go?type=disease&acc=MESH:D010689
Set type: disease
Association: gene-disease associations by manual literature curation
Measurement: association by literature curation

Genes (45):
CASP3, CYP3A4, BCL2, BAX, TNF, ABCB1, CAT, CXCL8, TP53, CYP3A5, IL1B, AGT, ALDH1A1, IL6, ABCC2, FOS, FAS, NOS2, CYP2C9, JUN, NR1I2, VEGFA, UGT1A1, GSTP1, RELA,
SOD2, ABCC3, SLC22A7, CASP9, NFKBIA, CYP1B1, ERBB2, PRL, MAPK1, DPYD, CASP1, ABCB11, ABCC1, GABRB3, PTGS2, EGFR, NR3C1, MAPK3, PCNA, CACNA1I
